Phenotype: mitotic sister chromatid separation during metaphase
Species: Schizosaccharomyces pombe
Database: PomBase single-locus phenotype annotations
Description: A cellular process phenotype in which mitotic sister chromatid separation occurs during mitotic metaphase.
Identifier: FYPO:0007914
Parent terms: is a premature mitotic sister chromatid separation

Genes whose perturbation gives this phenotype (1):
- mis4 (adherin Mis4): mis4-242 (amino_acid_mutation, Not assayed or wild type, microscopy) PMID:10398680
